Organism: Homo sapiens
Source: Orphanet rare diseases and associated genes

Associated genes (1):
- POLG (DNA polymerase gamma, catalytic subunit): disease-causing germline mutation(s), PMID:15824347

Disease: Recessive mitochondrial ataxia syndrome
A rare, mitochondrial DNA maintenance syndrome characterized by early-onset cerebellar ataxia, and variable combination of epilepsy, headache, dysarthria, ophthalmoplegia, peripheral neuropathy, intellectual disability, psychiatric symptoms and movement disorders.
Identifier: ORPHA:94125
Parent terms: is a Ataxia neuropathy spectrum; is a Neurometabolic disease; is a Autosomal recessive metabolic cerebellar ataxia
